Gene list: TDG
Species: Homo sapiens
Database: Harmonizome dataset Pathway Commons Protein-Protein Interactions
Description: thymine-DNA glycosylase. The protein encoded by this gene belongs to the TDG/mug DNA glycosylase family. Thymine-DNA glycosylase (TDG) removes thymine moieties from G/T mismatches by hydrolyzing the carbon-nitrogen bond between the sugar-phosphate backbone of DNA and the mispaired thymine. With lower activity, this enzyme also removes thymine from C/T and T/T mispairings. TDG can also remove uracil and 5-bromouracil from mispairings with guanine. This enzyme plays a central role in cellular defense against genetic mutation caused by the spontaneous deamination of 5-methylcytosine and cytosine. This gene may have a pseudogene in the p arm of chromosome 12. [provided by RefSeq, Jul 2008] (NCBI Entrez Gene Database, 6996)
Link: http://www.ncbi.nlm.nih.gov/gene/6996
Set type: interacting protein
Association: protein-protein associations from low-throughput or high-throughput protein-protein interaction data
Measurement: association by data aggregation

Genes (347):
ABCA1, ABCA9, ABCB1, ABRA, ACACA, ACACB, ACTC1, ADAMTS20, ADNP, AGK, AGPAT1, AHNAK, AHNAK2, AICDA, AIFM2, AJAP1, ALPK3, ANLN, AP4B1, APEX1, AR, ARFGAP1, ARG1, ARID4B, ARID5B,
ATM, ATP5F1C, ATP5PO, ATP6V1D, BAHCC1, BICRA, BPTF, BRD10, BRWD1, BUB1, C4A, CACNA1G, CALCOCO2, CALD1, CAVIN3, CBFB, CCM2L, CDC26, CDC42EP1, CDK5RAP2, CDV3, CENPV, CEP170, CEP55, CFAP91,
CFL1, CHAF1B, CKAP4, CLEC11A, CLSTN1, CNOT11, CNOT4, CNTN5, CPSF2, CREBBP, CROCC, CSF1, CSMD2, CTBP1, CTR9, CYBA, CYP2U1, DACT1, DDX24, DDX39B, DDX47, DDX51, DENND3, DENND6B, DHX58,
DIP2B, DIRAS2, DNAH8, DNAJB12, DNMT3B, DPM1, DTL, DUSP15, DYNC1LI1, DYNLRB1, E2F1, EHHADH, ELFN1, EP300, EP400, EPC1, ERBIN, ERP44, ESR1, ETV3, ETV6, EXOSC1, FAF2, FAM117B, FANCM,
FASTKD1, FERMT3, FLNA, FN1, FOSL2, FOXC2, FRMD6, FRMPD4, FZD10, FZR1, GABRR1, GADD45A, GEMIN5, GFPT1, GPR158, GSK3B, GTF3C4, H1-1, H2AC4, H2AZ1, H2BC14, H3-3A, HADHB, HCFC2, HIRA,
HK1, HNRNPC, HOXA10, HOXB5, HSD17B4, HSPB1, IGF2BP2, IKZF1, IL16, IL1B, IMMT, INSM1, ITGAL, JUN, JUNB, KALRN, KANK2, KARS1, KCNG3, KIAA0319, KIF12, KIF20B, KLF10, KMT2A, LBX2,
LCN12, LGALS1, LGALS7B, LIMS1, LOX, LRP1B, LUZP1, MAGEB10, MAGI1, MAP1A, MAP3K1, MAP3K5, MAP3K7, MAP7D1, MAST4, MATN4, MAX, MCF2L2, MCM4, MCTP2, MED12L, MFHAS1, MIB1, MIDEAS, MRGBP,
MRPL14, MRTFA, MTRF1, MUC3A, MUC5AC, MYC, MYO18A, MYO1D, NAIP, NAV3, NCOR1, NCOR2, NFIL3, NKX2-1, NOMO2, NPC1L1, NPR1, NPTX2, NR3C1, NRDC, NRF1, NUP98, OBSCN, OPHN1, OTUD4,
PADI2, PALD1, PCBP2, PCNA, PDHA2, PDLIM4, PDS5B, PFDN2, PGD, PGR, PHF20, PHF6, PITX2, PKM, PLA2G4A, PLEKHH1, PLOD2, PML, POLG, POLR3A, POP4, PPA2, PPIP5K2, PPP2R3B, PREX2,
PRG4, PRKAR1B, PRR11, PRRC2A, PSMA3, PSMC1, PSMD2, PTBP1, QPCTL, RAB11FIP5, RAD23B, RAD50, RAG1, RALGAPA1, RARA, RBFA, RBFOX2, RBM10, RBM39, RFX7, RIMS2, RNF4, RPL26L1, RPP30, RPRD2,
RPS16, RPS2, RPS21, RPS27L, RRM1, RRP1B, RUNX1, RUNX2, RXRA, SACS, SAMD9L, SBNO2, SDF4, SDHA, SEC11C, SERBP1, SERPINH1, SETX, SGO2, SH3RF1, SHANK2, SHE, SIPA1L3, SKIL, SLC25A10,
SMAD4, SMARCA5, SMC6, SMTN, SMYD4, SNIP1, SNRPD2, SNRPF, SNX19, SPATA31H1, SQOR, ST6GALNAC6, SUCLG1, SUCLG2, SUMO1, SUMO2, SUMO3, SYNE1, TAF1, TAF2, TBL2, TENM2, TEX2, THRA, TMEM131L,
TMPRSS11A, TNFRSF18, TNPO1, TNR, TNS2, TP53, TP73, TPH1, TPP1, TRABD2A, TRAK1, TRAP1, TRPM1, TRRAP, TUBA4A, TUBB3, TUBB6, TUFM, TXN, UBA1, UBA52, UBC, UBE2I, UBTF, UQCRFS1,
USP10, USP36, USP48, VDR, WDFY3, WIPF1, XKRX, XPC, XYLT1, YAF2, ZBTB18, ZBTB40, ZC3H18, ZC3H7B, ZFHX3, ZNF106, ZNF354B, ZNF541, ZNF586, ZNF703, ZNF740, ZZEF1
